# DMRT3 (doublesex and mab-3 related transcription factor 3)

Organism: Homo sapiens
Source: ChEA3 tissue library, all tissues
Content: genes co-expressed with the factor in samples of this tissue

Co-expressed genes (300):
RP11-78H18.2, H2AZ2, ACSM6, RP11-250H24.6, RP11-481A20.10, NIFKP6, ANO2, SIX6, PAX7, CCR10, THAP12P2, C8orf58, SLC25A31, HORMAD2, C18orf63, AL590762.6, AC004381.6, E2F2, SPO11, SPINK9, DMRTC2, SPATA22, ALG13, RAD51AP2, CFAP77,
HNRNPUP1, HSFY3P, GATAD1, TEX13D, WDR62, TSPYL6, SP8, RP11-570P14.1, NUDT2, SMC1B, DDX4, SYCP1, GOLGA2P5, FAM181B, ARRDC3, INCA1, STK31, CCDC18, FAM217A, FKBP6, LHX2, ZNF615, CEP162, GUCY2F, DCAF4L1,
ZNF702P, DZIP3, PHF8, NPIPP1, SPATA31D4, ZCWPW1, RIBC2, RP11-844G16.1, HERC5, USP42, DBX2, MAJIN, DNAI7, MARCHF10, DYM, HSF2, USP6, RNF214, ODAD3, SKIDA1, CNTNAP2, PAN2, PSMA6P4, ARSH, PXT1,
CH507-216K13.1, RP11-160N1.11, ENKD1, TEPSIN, ST13P18, CCDC144BP, RP11-15E1.6, AC024937.4, RP11-829H16.5, AC007875.2, CCDC73, MPPED2, HMGB1P25, NCAPG, CAMSAP1, FAM228B, H2BW2, ZNF354C, CDON, OR2T3, SPAG11A, RTN4RL1, KRT8P8, ZNF541, SYCP3,
SF3A3P2, TSPAN18, LIPT2, CCND2, ADAM29, RP11-83M16.4, GLI3, CCDC162P, AC109815.2, NCAPH, KASH5, C1orf122, RP11-433O3.1, RGPD1, BNC1, DNAAF3, LSM3P2, ZNF428, CCDC181, TDRD9, PRR19, CTA-714B7.4, FLYWCH2, TMEM150B, PPP2R3A,
TOPAZ1, TRABD2B, CCDC172, ASNSP4, DMRTB1, TEX12, SECISBP2, EFNA5, KHDRBS3, SYCE1, TLK2P1, EPHB3, ZNF341, RP1-15D7.1, ZNF543, LIX1, PARP6, TICRR, WDR64, PANX3, IQCE, DNAJA4, CCNB2, CHCT1, TFIP11,
RACK1, CXADRP1, HMGB1P5, PHIP, TMEM198B, HDAC6, RP11-481K16.2, ELFN1, MAEL, NOC2LP1, RP11-147I11.1, RPL38P1, WASF1, RNF175, IMMP1L, ANKRD7, QPCTL, PDCD2L, DMAC1, HOXD1, ARL6, CENPF, EIF4G3, RNF113B, MATR3,
ZCRB1, RP11-747H12.7, VWA3B, CCDC144CP, RP11-261B23.2, CCDC150, RP11-20O24.4, ZNF318, RPL23P10, NFIA, TEX14, OPRM1, ATOH8, FANK1, PTK2, CCDC136, CBX1P1, DRC1, NPY2R, RP11-2H8.4, CEP95, POMT2, POLG2, RP4-730K3.3, GAL3ST4,
ADAM18, PROS2P, SPDYA, PAX9, LZTFL1, RP11-269C4.1, IQCB1, VPS26AP1, CDR2L, RP11-157G21.2, STPG2, UBE2D2, SLC4A9, RPL26P30, ENPP7P11, BORA, TPBG, PSMA8, CTBP2P4, TRIM45, RCN2, TMEM231, NKX2-4, SMARCAD1, AGO1,
C14orf39, AC093850.1, CEP112, TPM1, RP5-1115A15.2, NSUN7, MYO1H, MEIKIN, MAP1B, PROSER3, FAAP24, SLC6A10P, C6orf118, IFT81, KIF15, CENPU, C10orf67, HIGD1AP1, CENPV, FOXG1, RP11-308D16.2, TRH, SSC5D, RP11-157L10.1, SHCBP1L,
CDC25C, RP11-374M1.9, SPINK13, PSPC1P1, CTD-2033D24.2, RP11-377K22.2, AC104057.1, EEF1A1P41, ZIC2, AGMO, ZNF404, ARMCX7P, GNRH1, RP11-83M16.1, EPHA3, MTND3P25, TRIM59, FLJ42102, YTHDF1, CEP63, SPAG6, TEX30, BRS3, HES4, CR392000.1,
SOX11, AC007387.2, PYGO1, SDK2, MMS22L, SAXO6, VRK1, ZNF346, THAP10, DRD4, RBM46, ZNF286A, AURKB, KIF23, CFAP46, DYNLT2B, PIWIL1, CCDC34, USP32P2, SYCP2, CDH20, PSMD10, MOB3B, TSLIG2, RPL36AP39
